Organism: Bos taurus
Source: Gene Ontology annotations
Aspect: biological process
Evidence codes: IEA electronic annotation

Genes annotated directly (2):
- RAB23 (RAB23, member RAS oncogene family): involved in, IEA
- SH2D1A (SH2 domain containing 1A): involved in, IEA

GO term: cellular defense response
A defense response that is mediated by cells.
Identifier: GO:0006968
Synonyms: cellular defence response
Parent terms: is a defense response
